# MicroRNA MIR1285 family (MIR1285)

Organism: Homo sapiens
Source: HGNC gene groups

References: PMID:24234653.

Members (2):
- MIR1285-1 (microRNA 1285-1)
- MIR1285-2 (microRNA 1285-2)

Identifier: HGNC group 1863
Parent terms: subgroup of MicroRNAs (MIR)
